GO term: modified amino acid metabolic process
Species: Rattus norvegicus
Database: Gene Ontology annotations
Description: The chemical reactions and pathways involving compounds derived from amino acids, organic acids containing one or more amino substituents.
Identifier: GO:0006575
Synonyms: amino acid derivative metabolic process; cellular amino acid derivative metabolic process; cellular amino acid derivative metabolism; cellular modified amino acid metabolic process; cellular modified amino acid metabolism; modified amino acid metabolism
Parent terms: is a metabolic process
Child terms with annotated genes: amino-acid betaine metabolic process (18); creatine metabolic process (3); phosphocreatine metabolic process (4); phosphatidylserine metabolic process (19); glutathione metabolic process (71); folic acid-containing compound metabolic process (25); pantothenate metabolic process (3); peptidyl-proline hydroxylation to 4-hydroxy-L-proline (1); L-methionine cycle (10); S-methylmethionine metabolic process (2); modified amino acid catabolic process (29); modified amino acid biosynthetic process (44); thyroid hormone metabolic process (26)
Aspect: biological process
Evidence codes: IEA electronic annotation

Genes annotated directly (1):
- Ahcy (adenosylhomocysteinase): involved in, IEA

Further genes annotated to more specific terms (184):
Aaas Aasdhppt Abcc1 Abcc2 Abhd12 Abhd12b Abhd16a Abhd16b Acadl Acadm Adi1 Ahcyl1 Aldh1l1 Aldh1l2 Aldh9a1 Apip Arl6ip5 Atic Bbox1 Bhmt Bhmt2 Cga Chac1 Chac2 Ckb
Ckm Ckmt1 Ckmt2 Cndp2 Cpq Cpt1a Cpt1b Cpt1c Cpt2 Crat Crot Cryaa Cryab Crym Cth Ctns Ctsb Ctsk Ctsl Cyp3a2 Dhfr Dio1 Dio2 Dio3 Dmgdh
Dpep1 Duox1 Duox2 Egln2 Enoph1 ENSRNOG00000063861 Ethe1 Fabp1 Fkrp Fmo1 Folh1 Folr1 Foxe1 Fpgs G6pd Gamt Gatm Gch1 Gclc Gclm Gcnt4 Ggact Ggh Ggt1 Ggt5
Ggt6 Ggt7 Glo1 Gnmt Gpx1 Gsr Gss Gsta1 Gsta2 Gsta3 Gsta4 Gsta5 Gsta6 Gstk1 Gstm1 Gstm2 Gstm4 Gstm5 Gstm5l Gstm7 Gsto1 Gsto2 Gstp1 Gstp3 Gstt1
Gstt2 Gstt3 Gstt4 Gstz1 Hagh Hbb-b1 Hmgn5 Hmgn5b Hoga1 Hpgds Idh1 Iyd Lipc Lpcat3 Lpcat4 Mboat1 Mboat2 Med1 Mgst1 Mgst2 Mmachc Mri1 Mtap Mthfd1 Mthfd1-ps1
Mthfd1l Mthfd2 Mthfd2l Mthfr Mthfs Mtr Mtrr Nat8 Ndp Nfe2l1 Nit1 Nox1 Oplah Pank2 Pcyox1 Pcyox1l Pla2g10 Pla2g15 Pla2g2f Pla2g3 Plscr1 Por Prodh2 Ptdss1 Ptdss2
Sardh Sephs1 Sephs2 Serinc1 Serinc2 Serinc5 Shmt1 Shmt2 Slc16a10 Slc16a2 Slc1a1 Slc1a2 Slc22a4 Slc22a5 Slc25a45 Slc26a7 Slc46a1 Slc5a5 Slc7a11 Slco4a1 Snca Sod1 Sod2 Sult1a1 Sult1b1
Sult2a1 Tg Tmlhe Tpo Ttr Txnrd3 Tyms Vnn1 Vnn3
